Metyrapone
Homo sapiens, Harmonizome dataset CTD Gene-Chemical Interactions

Link: http://ctdbase.org/detail.go?type=chem&acc=D008797
Set type: chemical
Association: gene-chemical associations by manual literature curation
Measurement: association by literature curation

Genes (15):
- DDIT3 (DNA damage inducible transcript 3)
- HSD11B2 (hydroxysteroid 11-beta dehydrogenase 2)
- MAP1LC3B (microtubule associated protein 1 light chain 3 beta)
- CASP4 (caspase 4)
- NR1I3 (nuclear receptor subfamily 1 group I member 3)
- POMC (proopiomelanocortin)
- DHRS7 (dehydrogenase/reductase 7)
- HSPA5 (heat shock protein family A (Hsp70) member 5)
- ATF6 (activating transcription factor 6)
- NR1I2 (nuclear receptor subfamily 1 group I member 2)
- TNF (tumor necrosis factor)
- HSD11B1 (hydroxysteroid 11-beta dehydrogenase 1)
- CYP1A1 (cytochrome P450 family 1 subfamily A member 1)
- CYP2J2 (cytochrome P450 family 2 subfamily J member 2)
- ABCC3 (ATP binding cassette subfamily C member 3)
